Disease: platelet-type bleeding disorder 15
Species: Homo sapiens
Database: Rat Genome Database disease ontology annotations
Description: A blood platelet disease characterized by autosomal dominant inheritance of macrothrombocytopenia with little or no bleeding tendency and normal in vitro platelet function that has material basis in heterozygous mutation in the ACTN1 gene on chromosome 14q.
Identifier: DOID:0111053
Synonyms: BDPLT15; Bleeding disorder platelet type macrothrombocytopenia; MACROTHROMBOCYTOPENIA, AUTOSOMAL DOMINANT, ACTN1-RELATED
Parent terms: is a autosomal dominant disease; is a thrombocytopenia; is a blood platelet disease; is a Inherited Blood Coagulation Disease; is a Hemorrhage
Evidence codes: IAGP association of genotype and phenotype

Genes annotated directly (2):
- ACTN1 (actinin alpha 1): IAGP from ClinVar; IAGP from OMIM; IAGP from ClinVar PMID:17576681; 4 more
- FLI1 (Fli-1 proto-oncogene, ETS transcription factor): IAGP from ClinVar PMID:23809206
